GTEx eQTL 2025
Organism: Homo sapiens
Source: Harmonizome
Significance values for all gene-SNP pairs testing likelihood that SNP affects gene expression

TMEM50B (chr21_33435982_A_G_b38; SNP on Chromosome 21 (Genotype Tissue Expression, rs2409493))
LCN15 (chr9_136768670_C_G_b38; SNP on Chromosome 9 (Genotype Tissue Expression, rs4256670))
PM20D1 (chr1_205805769_C_T_b38; SNP on Chromosome 1 (Genotype Tissue Expression, rs823075))
RAP1GAP (chr1_21687978_G_T_b38; SNP on Chromosome 1 (Genotype Tissue Expression, rs17423390))
GDPD4 (chr11_77249347_G_A_b38; SNP on Chromosome 11 (Genotype Tissue Expression, rs11237150))
C9orf78, TOR1A (chr9_129825949_C_G_b38; SNP on Chromosome 9 (Genotype Tissue Expression, rs1590705))
TREML4 (chr6_41231171_T_C_b38; SNP on Chromosome 6 (Genotype Tissue Expression, rs4337930))
NLRC5 (chr16_56965006_A_G_b38; SNP on Chromosome 16 (Genotype Tissue Expression, rs12720926))
FAM187B (chr19_35228117_C_T_b38; SNP on Chromosome 19 (Genotype Tissue Expression, rs541169))
ANXA3 (chr4_78545740_C_T_b38; SNP on Chromosome 4 (Genotype Tissue Expression, rs17003337))
PLOD2 (chr3_146149944_G_C_b38; SNP on Chromosome 3 (Genotype Tissue Expression, rs10935605))
PTGFR (chr1_78370982_G_A_b38; SNP on Chromosome 1 (Genotype Tissue Expression, rs1333070))
MEIKIN (chr5_131961350_T_C_b38; SNP on Chromosome 5 (Genotype Tissue Expression, rs493829))
ACADM (chr1_75732751_T_C_b38; SNP on Chromosome 1 (Genotype Tissue Expression, rs2275378))
PRSS41 (chr16_2798428_A_C_b38; SNP on Chromosome 16 (Genotype Tissue Expression, rs28668368))
TPD52 (chr8_80141042_A_G_b38; SNP on Chromosome 8 (Genotype Tissue Expression, rs7831094))
LACTBL1 (chr1_22964597_A_G_b38; SNP on Chromosome 1 (Genotype Tissue Expression, rs925826))
SHROOM3 (chr4_76724057_T_G_b38; SNP on Chromosome 4 (Genotype Tissue Expression, rs344094))
HIBCH (chr2_190280166_A_T_b38; SNP on Chromosome 2 (Genotype Tissue Expression, rs2582736))
LMTK1 (chr17_81149334_C_T_b38; SNP on Chromosome 17 (Genotype Tissue Expression, rs4969406))
RNPEP (chr1_201983312_C_CCTT_b38; SNP on Chromosome 1 (Genotype Tissue Expression, rs60731568))
SLC23A1 (chr5_139384419_C_T_b38; SNP on Chromosome 5 (Genotype Tissue Expression, rs11242462))
A3GALT2 (chr1_33359699_G_A_b38; SNP on Chromosome 1 (Genotype Tissue Expression, rs4074172))
ZNF607 (chr19_37652036_T_C_b38; SNP on Chromosome 19 (Genotype Tissue Expression, rs2385116))
PFKL (chr21_44301189_T_C_b38; SNP on Chromosome 21 (Genotype Tissue Expression, rs1893208))
FAHD1 (chr16_1827493_T_C_b38; SNP on Chromosome 16 (Genotype Tissue Expression, rs3743854))
PI4KA (chr22_20712214_T_C_b38; SNP on Chromosome 22 (Genotype Tissue Expression, rs6004026))
POLR1E (chr9_37490086_C_A_b38; SNP on Chromosome 9 (Genotype Tissue Expression, rs10973365))
TMED5 (chr1_93179625_C_T_b38; SNP on Chromosome 1 (Genotype Tissue Expression, rs1335679))
TBC1D2 (chr9_98271079_T_C_b38; SNP on Chromosome 9 (Genotype Tissue Expression, rs4742720))
